microRNA set: GO0008635 activation of cysteine type endopeptidase activity involved in apoptotic process by cytochrome c
Species: Homo sapiens
Database: miEAA, miRWalk GO mature

microRNAs (38):
- hsa-let-7a-5p
- hsa-miR-1-3p
- hsa-miR-106b-5p
- hsa-miR-122-5p
- hsa-miR-125a-5p
- hsa-miR-125b-5p
- hsa-miR-128-3p
- hsa-miR-132-3p
- hsa-miR-133a-3p
- hsa-miR-138-5p
- hsa-miR-148a-3p
- hsa-miR-148b-3p
- hsa-miR-155-5p
- hsa-miR-16-5p
- hsa-miR-192-5p
- hsa-miR-193b-3p
- hsa-miR-196a-5p
- hsa-miR-21-5p
- hsa-miR-210-3p
- hsa-miR-215-5p
- hsa-miR-221-3p
- hsa-miR-26b-5p
- hsa-miR-296-5p
- hsa-miR-29a-3p
- hsa-miR-30a-5p
- hsa-miR-30d-5p
- hsa-miR-320c
- hsa-miR-335-5p
- hsa-miR-340-5p
- hsa-miR-34a-5p
- hsa-miR-361-5p
- hsa-miR-365a-3p
- hsa-miR-375-3p
- hsa-miR-484
- hsa-miR-504-5p
- hsa-miR-7-5p
- hsa-miR-92a-3p
- hsa-miR-93-3p
